# Proliferative diabetic retinopathy

Organism: Homo sapiens
Source: DisGeNET, all sources
Class: Disease or Syndrome

Score 0.3 or more (1):
VEGFA

Score 0.1 to 0.3 (16):
CPM, HLA-B, KCNN3, SLC16A7, CD96, PRKAG2, GPATCH2, DPP10, C1orf94, COMMD1, NAALADL2, WDR72, ZFP82, STUM, OC90, LINC02814

Score below 0.1, mostly text-mined (163):
IL6, TNF, ACE, MMP9, EPO, EDN1, CCL2, FGF2, HMGB1, IL1B, LGALS1, MMP2, SERPINF1, PGF, PLXNA2, AOC3, POSTN, ADM, AMD1, AMD1P2, FN1, IFNG, CCN1, CXCL8, NOS3,
TNFRSF11B, PPARG, REN, ROBO1, VWF, APLN, SLIT2, HYOU1, ROBO4, ANGPTL8, MIR126, ADRB3, AGER, AGT, APLNR, AKR1B1, ANG, AOC2, APOE, ATF4, ATP1A3, BSG, CAPN5, C5, CASP1,
CD44, CNTF, CCN2, CTSH, DPEP1, EFNB2, ENO2, ERBB3, ETS1, ETV5, FGFR1, FLT1, GDNF, GFAP, GFER, GH1, XCR1, CXCL1, HGF, HIF1A, HMGA1, HMOX1, HP, HSPA5, TNC,
ICAM1, IGF1, IL1A, IL10, IL11, IL11RA, IL13, IL18, KDR, LOX, LTA, MMP1, MMP14, CD200, MTHFR, NGF, NPY, NPY2R, PEBP1, SERPINE1, POLA1, PFN1, PLG, PML, PTN,
RBP4, RELA, RPE, S100A8, S100A9, S100B, SDC1, CXCL12, SELP, SORD, SP1, SST, ABCC8, SYT1, TCF7L2, TGFB1, TGFB2, TIMP3, TMSB4X, UCP2, VCAM1, VEGFC, NELFE, PLA2G7, KMT2D,
PPM1D, TNFSF11, VAMP8, TNFRSF11A, NRP1, CEP135, TNFSF15, ATP6AP2, AKR1A1, TXNIP, HPSE, NOX4, TVP23B, ANGPTL4, TNFRSF12A, IL17D, IL26, RETN, PNPLA2, PLXDC1, GORASP1, WNK1, MFRP, ABCC11, NLRP3,
C1QTNF3, C1QTNF5, SNAP47, PIWIL4, IL27, ENHO, IL31, MIR146A, MIR200B, MIR203A, MIR21, MIR30A, MIR93

UMLS: C0154830
